PADI2 (peptidyl arginine deiminase 2) (part 1 of 5)
Homo sapiens, GTRD 20.06

Method: at least one ChIP-seq meta-cluster of the factor in the promoter, -1000 to +100 bp from the transcription start site

Bound genes (13087):
ENSG00000226859, ZYX, KLK4, USP35, AC009716.1, ENSG00000271251, DTWD1P1, AKR1A1, PARP8, LINC03036, AL513314.2, OR1J2, RNA5SP127, IPMK, NIPSNAP3B, NPY, EPHB4, RNA5SP78, VASH2, TRAPPC12, ILF2, EIF3L, RNU6-1243P, LINC02704, ANKRD20A11P,
SGK2, CNTN4, ENSG00000270518, GATB, SAMD4A, ARSK, PPIAP41, LINC03002, PROCR, NSD1, AC234917.1, RAPGEFL1, SPTLC2, KRT19P2, MIR616, SLC45A2, MSL1, TAP1, STT3A, ZNF385D-AS1, ALX1, AC121338.1, RACGAP1, ENSG00000278830, TMEM212,
ENSG00000228958, KMT5B, PRLHR, AC023669.1, MAP3K4, MIR1290, XXYLT1, EPHB2, PPARA, GABBR1, PLIN1, ENSG00000267737, ACOX2, FLVCR1-DT, RNU6-973P, AL133268.2, NUP93, MIR93, ANTXRL, CCL3L3, TMEM63B, PCSK6, AGPAT1, MARS1, ENSG00000248711,
LINC01641, ACSS3, AC099811.4, WFS1, ENSG00000278898, ZFYVE1, COL17A1, BCAS3, SPINT3, ENSG00000249843, ACSF2, RIMBP2, PGAM1P13, AC026461.3, SAMD4B, DNAH3, SH3TC2-DT, LINC00624, TBC1D24, KRT223P, MFSD6, MKRN7P, ATP8A2, PRCC, SORBS1,
H4C1, IFITM2, DUOX1, PLS1, PPT1, LHX4, RPS29P14, ENSG00000277479, SLC26A1, GAS7, RNU6-855P, SPTSSB, LTBP4, AMPD3, TPM3P9, AC103952.1, RPL35AP14, LINC02458, GYS1, OPRL1, CALCOCO1, SLC12A8, ENSG00000239793, MEPCE, MEGF6,
LINC00536, CDK2AP2, BMP8A, RALYL, ENSG00000250666, VPS33A, RHBDF1, ENSG00000279237, DAPK2-AS1, CCDC78, AC009120.2, ENSG00000257818, PPM1M, ENSG00000234761, GABRA1, LRRIQ1, ENSG00000224987, DLGAP4-AS1, AC140118.1, ENSG00000264070, HNRNPKP3, RNA5SP25, NIFKP4, ENSG00000277611, SLC16A4,
EYA1, MLH3, C12orf75, RGMA, SLC25A11, RN7SL494P, OSBPL1A, DGAT2, LINC03016, RN7SL261P, ANAPC5, TSPO, RGS5, RGS12, MIR1208, ARMC10, PCDHA13, PRMT2, TIRAP, ALG6, RAD54B, CRADD, HM13-AS1, ENSG00000219928, NTNG2,
NCOA6, SCPEP1, NUP42, ENSG00000234678, RNU7-161P, ATG12, ENKUR, RNU6-19P, MED28P5, GNGT2, TM9SF4, AP003486.1, ZNF41, NUP35, DDR2, AGBL2, AC067817.2, COMMD2, RPL6P31, MGST2, PHLDB3, WNT8A, KRT14, RCSD1, EFCAB8,
ENSG00000262670, ENSG00000236244, WARS1, RNU4-1, LOC102546299, C8orf34, ENSG00000124097, ENSG00000234233, OSBPL5, RNU7-194P, MIR6827, RNA5SP340, LOC105369147, TTC23L, FRA10AC1, AL008638.6, LSS, FEZ2, AC010205.1, PTK2, VCP, LINC02369, PRP4K, SYNRG, ENSG00000225746,
RBIS, TRADD, MIR124-1HG, PCYOX1L, ENSG00000253691, MT-TN, ZNF551, ENSG00000271681, INO80C, AC010181.2, MAGEB1, EHMT2, CDK6, MIR337, TERT, AC092142.2, KRTAP17-1, DDX5P1, RIPK1, ENSG00000250602, UBTFL7, GRID2IP, SOCS5P2, BRD2, MTUS1,
DEAF1, ENSG00000230731, ATL1, PNISR, SPG21, ENSG00000249012, ENSG00000258552, AC120498.2, ENSG00000242440, TEX35, SLC33A2, PRKAG1, GLE1, ENSG00000236382, LTBP1, AL033384.2, ENSG00000262708, KSR1, SERBP1, ENSG00000225871, MARK2P10, ENSG00000229020, ENSG00000229060, ENSG00000283182, MAP3K13,
RN7SL815P, SLFN14, ENSG00000230521, CYP4F11, PAK2, NMD3, AC092120.1, PHTF2, MICAL3, GABPB2, EXOSC2, PCDHGB9P, MLC1, ANKDD1A, GLI2, ZNF764, ENSG00000254481, KLHDC2, LINC01104, KRTAP10-8, PSMD11, WDR7-OT1, METTL18, ENSG00000257137, LOC124904553,
SDHAP4, FAM161A, RILPL1, COX6B1P6, VEZF1, CAV3, LINC01404, RTN4, HHEX, LOC100420424, B3GNT2, TRGJ2, DEPDC7, LINC02654, AF015720.1, LOC101929577, OSM, LINC01811, LYRM4, DNAJC10, ENSG00000274310, PRR23A, ANHX, AC090398.1, MLKL,
ST3GAL1, ZSCAN9, NUP37, AC012640.1, AC125613.1, MARCHF2, NBEAP4, PXDNL, IFNG, POM121L12, ENSG00000253266, RPL9P28, ENSG00000257674, CYP11A1, ENSG00000258511, AC116351.2, MIR6072, ENSG00000279220, LOC107986768, MTND4LP26, AP003128.1, ADAM1B, AC011456.1, MYO3B-AS1, KLHL42,
RBL2, AL389885.1, PKD1, TLN1, TBC1D31, MIR527, COG1, FGF12-AS1, RPS8P8, LYN, RN7SL34P, IL2RA, RNU5A-7P, ANGPTL2, LINC02898, ENSG00000271490, ENSG00000216740, ENSG00000238755, SNORD14B, AC004080.2, LOC122455340, ERICH6, LOC100419700, LOC124903956, ENSG00000279953,
ZP1, PSMA6P3, SYT6, FKBP9, CUTALP, SLC35B2, COXFA4L3, MAD1L1, ENSG00000232739, ST8SIA6-AS1, SFXN5, TREH, MIDEAS, SRPRA, TATDN2, MPI, STX16, ENSG00000184523, ADAM2, CPSF6, ZNF718, ENSG00000211491, FXN, SLC25A26, AC092966.1,
RGS4, LINC00886, EFHB, ITPK1-AS1, CACNG3, ENSG00000225558, TRHR, IL12A, HNRNPM, FANCD2OS, PIGH, SNORA10, PODN, TCP11, RO60, ENSG00000230994, AL360295.1, ENSG00000272662, ENSG00000279243, ZSCAN16-AS1, STX11, STAU2, ENSG00000240489, SLPI, GRIK5,
AC026474.1, ENSG00000120341, TC2N, ENSG00000259022, RPL36P15, AP001107.5, LOC105371993, ENSG00000234354, LRRC9, AL583859.1, RN7SKP216, PILRA, LOC100506551, MRPL27, RNU2-52P, ENSG00000280571, AC105345.1, ENSG00000248884, ENSG00000232493, ENSG00000230273, ENSG00000226415, ENSG00000279152, ENSG00000229582, SLC3A2, RN7SL297P,
PSMC3IP, AC073575.1, TSHR, POC5, KANSL1, TERC, HOXA10-AS, IFI6, LITAF, OR1F1, PIP4K2A, FAM242A, SNORA28, NENFP3, NKX6-3, RBP2, ZNF214, PEBP4-AS1, CHFR, TTLL6, ENSG00000254798, PSMD2, EMX2OS, AC123786.1, ENSG00000248929,
BCL7A, CFAP97P1, TOP3A, ASPH, RNU6-315P, ENSG00000255010, ENSG00000219027, ANGPTL6, RN7SL623P, MAPK1, ZBTB3, ENSG00000259357, KCNAB2, ENSG00000278621, PAIP1P1, ZIM2-AS1, ENSG00000226188, SATB1, AC114489.1, AC087897.2, ENSG00000245059, PCBP3, ENSG00000259099, CCBE1, NOP35P1,
ENSG00000234872, ENSG00000259246, ENSG00000230777, ITGAE, ATP5PO, ABCC5, AC108488.1, RNU2-11P, WWOX, RN7SKP11, RN7SL646P, SEMA5A, ENSG00000265031, AC026316.3, CCDC33, CHDH, ENSG00000276385, AL353052.1, UBR7, TNFRSF17, ENSG00000237439, AC063944.3, HARS1, ENSG00000267526, SNRNP200,
UQCRC2, GOLGA7B, NUTF2P5, RC3H1-DT, C4BPB, OR2T11, MIR762HG, ENSG00000234569, LINC02659, SLC28A2-AS1, RNU6-90P, KLHDC8A, TIPARP, AC073487.1, NAGA, ENSG00000234816, AC008825.1, AC129510.1, ENSG00000254843, MIR496, ENSG00000273291, HMMR, YIF1B, CHD7, PPFIA2-AS1,
PHLDB2, AF241728.1, ENSG00000233304, PDHX, SYPL1P2, CLN6, CLN8-AS1, EBAG9, ZBTB44, ZDHHC16, FDX2, PMS2CL, ENSG00000276960, RLIG1P1, ENSG00000235020, ANKRD23, AC089987.2, LINC02671, HERC2P2, TMEM238, SYNPO2L, HLA-H, MFAP2, ZNF518A, PLEKHM2,
BCAN, RN7SL567P, AJ009632.2, POPDC2, ENSG00000257570, AC009336.2, SIPA1L2, PBX1, CLEC4M, ENSG00000260769, SMOX, PPM1L, DDIAS, LINC02125, RPS8P6, GGH, KRT84, ZSCAN32, FNDC3B, SCN4B, LOC124902105, ASTL, SLC15A3, CTDSPL2, GLIS2-AS1,
SCYL2, AC091563.1, NDUFS2, CXCL12, RNU6-1188P, SSH2, RERE, ENSG00000257954, AC068389.2, HMGN1P16, ENSG00000251032, ENSG00000229032, ENSG00000270977, ARPC1A, LINC01300, DCTN1, CNEP1R1, SUN3, RNU6-1003P, CAP1P2, RPIA, SFPQ, GRAMD1B, VAV2, AC073333.1,
EPB41L4B, LINC03011, SSUH2, KRT4, PHF1, ENSG00000243781, CELF2-AS2, ENSG00000256167, DBN1, ACTN1, PGAM1P3, ZBTB43, ZNF22-AS1, MIR548C, PRDX5P1, CNOT1, LINC02614, ENSG00000213117, TUBAP14, LSG1, RCOR3, ZDHHC20P2, AC020917.2, PPP2R1B, PACS2,
HAVCR1, TDRKH, MYEOV, PXT1, RNA5SP386, BLNK, ADARB2-AS1, CCL5, OR7E38P, C2orf69P4, AC087463.1, GCK, ENSG00000259630, TAP2, AC019118.2, HEATR5A, CDYL, KRTAP9-6, AKTIP, RN7SK, ENSG00000216657, HAAO, RNU2-14P, RHOJ, ZNF679,
ENSG00000236939, OR7E105P, ENSG00000227585, ENSG00000275929, UHMK1, UBE2O, TUBD1, PTK7, RNU6-287P, ENSG00000232908, TULP1, DBNL, CTNND2, SAMD14, EIF2AK1P1, RNU6-1068P, AC091043.1, TTC1, GPR152, ENSG00000168129, VSTM4, LOC124905069, RN7SKP97, SLC25A10, ENSG00000184012,
MED27, ENSG00000258956, MTND1P26, CLN8, AL133230.1, PEDS1-UBE2V1, ALKBH3, AL157762.1, ENSG00000232546, PFDN5, ENSG00000217566, RNU6-1234P, SLC44A1, RUFY1, LOC107985659, ENSG00000233990, ENSG00000262420, SLC26A7, FAM111B, ENSG00000269961, AC004870.4, ANKRD34B, ODAD2, NRXN3, PFKP,
ASPM, AC034229.2, CEP19, TEX48, ENTPD3, ENSG00000248873, AL139118.1, HBEGF, ENSG00000259489, LINC02684, CTTN, RPS16P8, ACTL9, ENSG00000231398, NOL11, HEXB, ALPL, FAIM, ZNFX1, EXOSC7, ACE3P, SH3BP2, ANKRD13C-DT, NEK11, ENSG00000253079,
GPATCH4, SNORA63D, MIR3617, SFT2D1, ENSG00000257345, LOC100287290, ENSG00000253213, RPL3, CIR1P1, CCDC179, ENSG00000235888, ONECUT1, KRT8P3, ENSG00000238837, ENSG00000261303, RNU6-833P, GCM2, GXYLT2, CDHR1, RN7SL73P, VEGFA, MIR1-1HG, KAZALD1, ARHGAP26-AS1, UQCRC2P1,
FLRT2, ENSG00000254949, FNBP1, CDH10, ZDHHC11B, OR1J1, WNK4, TMEM161B-DT, LINC01503, ENSG00000270437, RBM45, ZDHHC1P1, HCFC2, MTDHP5, TEKT3, SULT1C4, RNA5SP143, THBS4, ZNF704, SNORA7A, LACC1, MT-ND1, TTC23, AC090049.1, RNU6-1169P,
ENSG00000259032, WNT11, AC079070.1, RNU4-82P, ENSG00000258168, RECQL4, ENSG00000235912, SPECC1, AC025171.5, RORA-AS1, FMNL1, CCDC69, SMAD7, RPL23AP42, ZNF7, PMEL, TJP1, CDKN3, SOCS3-DT, CNGA3, HDAC11, PPP4R2P5, TRIP11, CLIC5, TMEM132D,
NDUFB1, CUL4A, AC019193.2, BRCA1, AC004920.1, MTHFD1, PPP2R5C, LINC03235, NBAS, NIPBL, HSPA8, MEIKIN, AC118555.1, DIO2-AS1, ENSG00000233870, COX7CP4, WSCD1, CGNL1, GARNL3, RRAD, SPZ1, FAM25BP, CCNY, RGS6, ENSG00000253362,
SLC9A5, PAX8, TAGAP-AS1, ENSG00000257624, AC116651.1, AC016999.1, ENSG00000214200, BTBD19, B3GAT2, LOC124903852, ENSG00000230068, EIF2AK1, RNU6-416P, RNU6-283P, AC016993.1, ENSG00000279879, KRTAP19-5, PRPF6, SPATA16, PTPRB, HYOU1, NFATC2IP-AS1, ENSG00000236606, ZNF875, SLC4A2,
SLC38A4-AS1, PRKCB, ENSG00000250756, G6PC3, NPR1, AL157371.1, PIPOX, SPACA3, RRS1-DT, GFM1, RPL36P6, EIF4G1, ENSG00000242759, ZNF598, NXPE1, LOC100420423, ADAMTS3, ENSG00000236115, AC022201.2, ANKRD46, TSNAX, ENSG00000248444, MIRLET7A2, ENSG00000216775, IMP3,
SNORA80A, AC020891.2, RNU7-63P, LINC00847, AC026391.1, EGFLAM, ENSG00000234115, FBXL7, AC016588.1, MIR6777, LCE3A, SPARC, SEC24C, MCCC2, RBBP8, CARM1, H2AZP5, LOC101060042, AC008877.1, RN7SL200P, B3GALT5-AS1, NME1P1, AC243829.1, PTGR1, SLC2A8,
DCPS, ENSG00000231510, CSNK1A1P1, IGHV1-46, SLFN11, ISL1, ENSG00000228015, PIWIL4, ENSG00000241695, CKMT2-AS1, NFATC2IP, RABL3, LOC100130612, SMIM15P2, AC009097.4, CAMSAP1, RHOH, LINC02052, AL356859.1, ASPDH, ENSG00000280017, SNORA9, ENSG00000229436, ANP32E, PRDM10,
FTH1P25, HOXC4, OR7E106P, ATP6V0D2, ST18-AS3, BICDL1, RN7SL87P, KRTAP19-3, MMP24, ADAR, NTSR1, RPLP1P3, NDUFB2, RASA2-IT1, HLX, ENSG00000228683, AC005562.1, TSC22D1, TOM1L1, ENSG00000279817, TNK2, ENSG00000258077, FBXL6, MUC20, APBB2,
GDAP1, AC110921.1, AC120024.1, KRTCAP2, BCL11A, PITPNM2, ENSG00000279522, ELK3, ANKK1, ENSG00000254442, ENSG00000223803, BOC, SEPTIN7P10, C5, SRSF5, SPATA17, ENSG00000266648, OSR2, ZNF592, ASNSP3, ENSG00000118990, ENSG00000283393, SYBU, STAT3, AL161793.1,
TRIP10, ENSG00000254722, RNU6-673P, ENSG00000262518, LINC02525, AMDHD2, ENSG00000223986, RPTOR, ENTPD1-AS1, SIDT1, ENSG00000257404, ENSG00000257985, ENSG00000250105, MIR4325, ENSG00000232608, DNMT3B, ENSG00000278181, NMNAT3, AC115989.1, KCNMA1-AS1, ITPR1, ENSG00000227014, AGPS-DT, HNRNPF, ENSG00000283263,
ENSG00000228398, TMEM267, ENSG00000237662, JPH3, AP001007.2, ENSG00000279638, PCHILR, RARRES2P6, SSPN-AS1, ENSG00000255469, ESRRB, ZNF608, ENSG00000273800, ZNF706, ENSG00000251356, PKIG, HHIP-AS1, AHI1, ENSG00000250159, B4GALT3, VIRMA, CREB3, CCDC13, ZBTB26, AJ239328.1,
KRTAP4-11, DDX11, ENSG00000260682, SLC30A4, SHOX2, ENSG00000255563, SNORA30, AKAP1, ELOVL2-AS1, DCAF4, IRAG2, WDR36, RGN, LMOD1, RIIAD1, RSRC2, AC032019.1, CLDN1, SLCO5A1, SNHG33, ATP6V0A1, DMD, AC115102.1, PARPBP, ENSG00000237799,
RNA5SP71, AP003471.1, AC034102.6, MIR600HG, AC087241.4, ENSG00000232229, MOV10, MIR6892, ENSG00000213160, CFAP410, AC009505.1, RGMB, SCAND3-AS1, MCM4, CLDN11, TRIM67-AS1, PIK3CA, CDK1, LOC100533622, ARHGAP20, ADCY2, HINT2, ENSG00000213783, LARP7P1, PLEKHH1,
ETNK1-DT, YPEL4, ENSG00000234043, RNF44, RCC1, H2BC6, SLC27A5, ENSG00000271543, CPOX, AC015660.3, KIF22, VPS37A, MAGI2, COL28A1, TCIRG1, ENSG00000232296, AC007327.2, PRMT2IP, KRT39, SPRTN, WDR55, DBX1, ENSG00000253799, PKN1, HNRNPD,
ACSL5, PSMB8, ENSG00000236807, KCNC2, DPH3, RNA5SP363, HINFP, LINC02621, SPHK1, OSR1, AC008443.4, GGA1, ATP6V0A2, ZSCAN18, DENND2C, ENSG00000237601, THOC5, ST20-MTHFS, GBA1LP, ENSG00000229386, KIFC3, TRIM59-IFT80, RD3, KIF12, B4GALT7,
NUAK1, CA10, ENSG00000272164, PPP2R2B, SMIM15, AC137735.1, ENSG00000250790, MIR4499, KRT18P6, BCL7C, CHPF, RNU6-879P, RPL7AP3, ENSG00000223505, RNU6-425P, SEZ6L2, AC090630.1, KEL, SERGEF, RNU2-37P, BAALC, SNORA70C, ENSG00000183586, SF3B2, RPL29P34,
B3GNT5, RNU6-1305P, RNA5-8SP5, ENSG00000249257, HECW2, LOC124901858, LOC124900318, LINC00487, LINC00710, LOC101928446, ENSG00000272068, ENSG00000240463, ABCB9, ZFYVE27, LYPLAL1-DT, FNBP4, AC009812.3, AL133163.3, ENSG00000239443, LOC100507384, AC135178.4, ENSG00000271587, GRSF1, ITPKA, FER1L5,
MYCBPAP, PI4KB, AC006504.7, POU2F1, LRRIQ4, SNORD25, C1QL1, SOCS5P1, NCAPD3, MYH10, ENSG00000251209, SCDAL, ENSG00000254943, ENSG00000224273, LOC100421165, RIC8B, CGREF1, STMN2, SLC2A2, ENSG00000197376, VTRNA1-3, ZEB2, LINC02706, SLC4A7, LINC00689,
RABGEF1P2, LINC01914, RPL34P17, TTC17, CCDC183, ENSG00000198948, CC2D2B, OR2H1, FBXW11, ENSG00000213761, NAIF1, FBRS, LOC101929657, KLC2, TTC41P, COG2, CST12P, WFDC1, NPY2R, ENSG00000243705, TOR1AIP1, CCR5AS, RNU1-72P, ENSG00000264189, RBM8A,
CHID1, ENSG00000249465, PPP1R12B, MIR1827, XYLB, ERI3, NFIA-AS2, LYPLAL1, ZNF417, RN7SKP2, ENSG00000228807, LTB, AL844908.1, ENSG00000258010, ENSG00000259490, ENSG00000279883, RPS6P16, TRIM35, RNU6-117P, HNRNPA1, FCGR1A, RAP1B, ECRG4, ENSG00000276678, RPL7P44,
LINC02674, ENSG00000229358, RNU7-193P, WIPF3, ENSG00000251553, ACAA2, SEMA6D, AC007114.2, SYCP2, SLA, ALK, TRIO, KCNIP4, WDR90, NFE2L3, CD3D, SUCLG2-DT, TNFRSF1A, LOC105374971, ENSG00000200243, XPOT, NEK10, TIMP2, ENSG00000243675, LOC124900453,
HUS1, PTTG1IP, NIT1, RC3H2, AC138393.3, ARL2BPP5, ENSG00000256643, PANK3, PINX1, SRP54, KRTAP4-16, ENSG00000250100, KLHL24, C7orf78, MT-TA, PCSK7, FRMD3-AS1, GHRLOS, TRIM59, SCAT1, COX20, ENSG00000264663, ZNF503-AS2, ENSG00000279777, AC015813.1,
EXOC5, ENSG00000272897, LINC03135, AC083809.1, ENSG00000256963, LOC105379196, MED8, KNDC1, ENSG00000227514, MRPS9-AS1, PORCN, AC003070.1, IP6K1, OR5AP2, AC092332.1, LOC100128079, DMRT2, RPS2P23, TEAD1, RNLS, LCA5, S100A7P1, SRI, CIMIP5, ZFYVE28,
USP7, ENSG00000236255, EWSR1, RPH3AL, SNORD11, ENSG00000275468, NADSYN1, MIR2392, IL2RB, LRRC3B, SCUBE1, RPL26L1-AS1, LOC100289091, EMC10, AC007405.2, DNAJC22, ENSG00000260430, YIF1A, DPY19L2, HARS2, MAP10, MIR193B, LRRC77P, CHUK, ENSG00000213484,
LCP1, IGHV3-57, KBTBD13, MIR544A, RPRM, ZNF215, AC091946.1, PC, METTL9, ZNF92, CAMK2B, ENSG00000274769, CCND3, MCCC1, BCDIN3D, ENSG00000266535, KIF21B, RASAL2-AS1, RNU6-608P, TOX, SPSB3, SNX5, ENSG00000257476, NMNAT2, FASTK,
PRKAB1, ENSG00000265428, SAMD12, IGLV1-44, FAM110B, TRGV4, ATP5MG, RMDN3, RAG1, IGHV3-65, ENSG00000227625, AC060766.6, ENSG00000249786, PDK4, KRT83, RPL4P4, IBA57, CSRNP1, ENSG00000241627, CEACAM5, LOC100419741, MYO9B, HBAP1, GARIN6, SIRAL2,
ENSG00000248909, LGR6, ILDR1, ASGR2, TXNRD3, MIR5588, ENSG00000280115, NPPB, ENSG00000257885, ANAPC1, KCNMA1, HIKESHI, ENSG00000214210, ACADSB, KYAT1, MIR4435-2HG, PRR29, SPRR4, NUP188, LIX1, MFN1, TSPAN9, RNU6-917P, LINGO3, FLI1,
ENSG00000274903, SLC33A1, ENSG00000280683, RNA5SP489, C19orf47, AL390860.1, RFKP6, LINC02166, ENSG00000180221, ENSG00000224505, ING5, ENSG00000256566, PIGX, HOTAIRM1, RALY, POMT1, MSS51, RBFOX1, PXMP2, C1RL, KIFC1, LIPC, PBLD, MAP4, RN7SL716P,
LOC105375750, AC022679.2, AC067817.1, PRCP, PAIP1, LOC124902623, LINC00943, ENSG00000235695, NME9, AL662844.3, AL138760.1, ZBTB20-AS1, SLX4, RPS3AP53, TSPAN15, PDPR, MAPT-IT1, TPD52, SRRM4, DPEP1, SSBL3P, GAN, AP001970.1, LOC101927908, AC138761.4,
CLUHP3, FLG-AS1, BROX, OR11L1, TLN2, CCT8P1, PRELID1P7, VPS35L, PPP1R3B-AS1, LOC100128674, PCCB, CCDC9B, SNAPC5, FRYL, TANC2, EPHA3, GGNBP2, PARAIL, SRSF9, SPRR1A, RP1L1, PNPO, RNU6-606P, CHRNB2, FLJ46284,
IL12A-AS1, KRTAP9-8, CEP85, AC003102.1, ORC4, F11, ZNF385B, ENSG00000264655, KCNN4, LINC00993, ERLIN2, RPS27P5, CACNA1A, SLC13A5, ENSG00000278055, TRAF1, BRINP3-DT, MGST1, LOC124906892, ENTPD4, DLG2, HSD17B6, PTPN21, TRIM66, LYPD2,
ENSG00000250264, RSPH14, GFUS, FRMD4A, LINC02719, ENSG00000256825, HEATR4, AC023794.5, FEM1B, IGFBP3, TOM1L2, FAM99B, TET3, AL121761.1, ENSG00000279126, HECTD4, FAM170B, GAK, PHF12, AL513324.1, CAND2, ILDR2, ENSG00000253823, BTBD1, ENSG00000265833,
RNF145, ENSG00000225561, SLC35E3, DLK1, CYP4A22, B3GNT7, MIR3153, CUX1, LOC338694, OGDHL, TMEM128, MTARC2, CMPK1P2, RBP4, ENSG00000258957, GOSR1, AXDND1, ENSG00000140650, MCPH1, BBS10, FMO1, IGHV7-56, BACE2, ENSG00000272431, ENSG00000279925,
IL9RP6, ZHX3, EML3, UVRAG, LINC01990, ENSG00000213376, GSDME, CCDC18, GRAP2, AC112907.1, GJB6, RP9, ENSG00000213987, GTF2H4, AL355803.1, RPP38-DT, NSFL1C, ENSG00000254610, AC060765.1, ENSG00000255910, AC007333.1, ENSG00000280987, MIR6874, PCDHGB6, ABCA8,
PADI4, TMEM183AP1, TMOD3, PARL, ARPC3, ZNF436-AS1, MAEA, IL36R, ENSG00000242849, ENSG00000233998, MEGF9, ENSG00000248365, DEXI, ENSG00000225984, PTPN18, AC037487.2, WDR72, ENSG00000271437, TMPRSS9, LMTK1, MMP7, KIF20B, CPLX2, ENSG00000271028, RNU6-1127P,
SLC1A7, IFRD2, ENSG00000274212, ENSG00000254308, PTPN11, SLFNL1, RDH16, RPL31P21, PHLDB1, ENSG00000235645, AC003982.1, SLC38A6, ENSG00000264881, SPRED3, ENSG00000275784, ENSG00000278104, ENSG00000260984, ENSG00000240180, LOC124900313, DPP4, ENSG00000244510, AFG2B, VTRNA1-1, LOC107985222, KRTAP4-6,
GOLGA8B, MBD6, SCN8A, ENSG00000225386, TDG, HSF4, AC009560.1, ENSG00000229241, TSPAN3, TRGJP2, ENSG00000279447, XIAPP1, DPF1, CERS2, ENSG00000184220, CD3E, RNU1-136P, CDK13, ENSG00000253269, ENSG00000253234, AL035404.2, LOC124907978, B3GNTL1P2, ENSG00000229186, RPL23AP27,
ENSG00000272827, SQLE, NUAK2, PPIE, ENSG00000224497, ENSG00000259533, ENSG00000236278, RNU6-1191P, SBK1, ENSG00000273084, AP3M1, PROM1, ENSG00000157306, DUSP29, RN7SL244P, S100A13, ENSG00000247570, ENSG00000260776, ENSG00000251680, GPRIN3, SLC28A2, PRDX6-AS1, CLEC16A, AL606537.1, MIR4769,
IRAK3, MT-TH, OSBPL9, SLFN12L, SRRM2, PDGFD, AC011595.2, AL031668.1, DNMBP-AS1, ENSG00000224662, NIN, HSD11B1L, ZNF341-AS1, MCM9, RPRML, FTLP19, ENSG00000279239, RPS4XP7, ENSG00000263368, TPGS1, CCNC, ENSG00000266013, AC087477.5, RSRP1, LOC100419977,
GMFB, RNU7-134P, TMTC3, WFDC2, AC012555.2, MTA1, ENSG00000235036, TARID, LDLR, AC024614.4, RETN, ENSG00000259257, BCL2L13, GCNT3, ZC2HC1C, ENSG00000254151, ARFGAP3, COPS5, RIT1, TRBV4-1, AC011474.2, MIR9-3HG, AC109454.2, ENSG00000213003, RPUSD4,
KCNV1, LOC101927769, FES, ZNF589, DMTF1-AS1, LINC00330, ENSG00000245904, SNORD34, ABCC8, NLGN4X, HSD11B1-AS1, RNF111, AC084018.1, AC068831.6, CDKN1A, ENSG00000259115, AC084083.1, ENSG00000266954, CD19, MIR3141, TRIM27, CERS6, DLG5, BICD1, MED7,
CCDC66, EIF4A3, RNF214, RNU6-288P, ENSG00000279397, RNU6-135P, TEX53, ENSG00000237130, SLIT1, RRAS2, LINC01607, AL512506.1, ENSG00000261882, KIRREL1, SP8, SAP18, SLC20A2, AC091133.3, ZNF814, INPP5D, ETV5, RETREG3, DOCK9, ALDH7A1, RN7SL578P,
ATP7B, NTM, DTX2, ENSG00000223746, CEP68, ENSG00000250938, ENSG00000266929, TNFSF13, AC015923.1, AC131210.1, ENSG00000236474, ENSG00000229119, ENSG00000224620, ZNF687, RPL31P4, YTHDF3P1, TIMELESS, ARHGEF7, MIR181A2HG, RNU6-347P, OSTN-AS1, FSTL1, EFNA5, RANBP9, ANKRD13C,
RPS15AP25, ANP32AP1, RPL9, EVI2A, ELOC, ENSG00000271538, SLC41A2, AL161734.1, ENSG00000242634, PLAG1, CFAP46, ENSG00000272446, PCDHGA8, C1QTNF3, ASPG, TATDN2P1, SEMA3C, ENSG00000205312, RBM4B, AC008569.2, KCNIP1, RN7SL635P, ENSG00000215838, VAV1, VPS11,
YJU2B, RNA5SP528, SNRPE, ENSG00000260746, PCDHB16, CINP, ADGRF1, HOXC9, EPC2, XRCC4, DCTPP1, LINC02218, MTDHP1, MIR26A1, LRRC37A11P, ESYT2, ENSG00000280349, SLC16A14P1, RNA5SP18, PTPN1, GRM7, ENSG00000279311, RNA5SP269, CIP2A, PPFIBP1,
LY6S-AS1, TP53BP2, RN7SKP98, Z82243.1, RN7SL417P, AC104984.3, ENSG00000239600, LINC02111, MCTS2, STKLD1, AC018731.1, RNA5SP150, ERAP1, HORMAD2-AS1, AC136475.5, SMIM45, ACOX1, ENSG00000279358, ERO1A, ENSG00000228067, NPB, ENSG00000249301, TSLP, ZPBP2, TARDBP,
Y_RNA, AL049840.6, SLC22A2, RNU6ATAC9P, ENSG00000226191, ENSG00000273129, MMP28, TCERG1, DNAAF2, ZNF668, RFFL, MTHFD2P1, RNU4ATAC5P, RN7SL141P, ENSG00000249068, ENSG00000283023, ENSG00000230212, HAGHL, GDF11, LINC02356, SUCO, RN7SL279P, USP21, ENSG00000236229, C3orf80,
HAUS3, ANKRA2, TTC33, IL22, ENSG00000235420, ENSG00000265614, CD109, ENSG00000254271, ENSG00000228132, SEPTIN8, JOSD1, ABLIM3, PRSS23, RYK, ENSG00000254272, CACNB4, EMSY-DT, OST4, MIR8067, KCNH1, PELI3, BCAR1, UNC5D, AL137246.1, GFI1B,
ENSG00000271283, MILR1, CIPC, RN7SKP8, MIR6715A, COX4I1, ENSG00000123009, CORO7-PAM16, ENSG00000182109, TRBJ1-3, ZNF639, AQP7, STK32B, SEMA3F-AS1, ANXA8L1, ENSG00000260764, WWTR1, CD44-DT, TIGD3, NNMT, ENSG00000259838, ENSG00000215440, ENSG00000249887, LOC102724323, B4GALT2,
ENSG00000279236, ENSG00000249312, ENSG00000273297, MS4A15, RETREG1, HEBP2, CMC2, MTND3P21, RN7SL555P, ENSG00000242970, PLD1, TMEM231, VTN, SP110, ENSG00000233098, ENSG00000270352, ENSG00000234476, ADRB2, ENSG00000254105, ENSG00000229473, TTC21A, RSBN1L, AC005304.2, PHAF1, MRAP,
ZNF346, RNF8, ENSG00000230630, ENSG00000228437, SORCS1, ENSG00000213539, ENSG00000250346, POU2AF3, MEIS3, ENSG00000258090, ENSG00000231544, PCDHB15, C12orf56, LINC02955, CHRDL2, AL139193.1, B2M, SPDL1, DRC4, ENSG00000228590, AHSG, RPS2P38, ENSG00000166272, LOC124900188, ENSG00000238254,
LCEP4, ENSG00000276637, ECI1, PELP1, ARHGAP10, ENSG00000233011, MMP20, ENSG00000276048, SCARF1, C13orf42, ENSG00000250080, RN7SL78P, TMEM132E, TRIM7, WDR70P1, C9orf78, ENSG00000225240, HOXB-AS1, ENSG00000258570, AL121944.1, ENSG00000258074, ENSG00000279266, DAAM2-AS1, FOXP1, ENSG00000251405,
MIR770, LOC100533679, RDH10, GAD1, ENSG00000226783, LOC101927143, PCDHGA3, MTCO2P4, WDR49, UBR2, OSCP1, SRSF4, FKBP10, ENSG00000223993, ENSG00000233778, RN7SL308P, HDC, KRT7, DNM3, AL590408.1, AP005131.3, ASH1L, ZHX1, AC026464.2, RNA5SP378,
GPD1L, ENSG00000230832, LOC100418888, ERG, NVL, LOC105370586, TBX19, GRIK4, CHCHD4, LOC105376654, LMLN, SQOR, ENSG00000230571, CACNB2, STK10, SEMA4D, LOC102724159, LINC00906, ST3GAL4, AC005332.6, TMEM258, POU6F1, AFAP1, BLTP3B, EHD2,
ENSG00000224078, ENSG00000267581, RPL22, ENSG00000280485, FLYWCH1P1, BCRP9, ENSG00000277524, GPSM1, FAM76A, ABCD4, CNN1, FAM86C2P, YAE1-DT, ENSG00000253665, AC019209.1, ARHGAP8, DPF2, NOS1, ZWILCH, PPP1R26, ENSG00000202512, SETDB1, PERP, RPL15P16, ELMO2,
TIA1, AP002770.1, NKPD1, ZNF334, CD276, LOC124900369, CFDP1, RAB21, SLC22A14, AHCYP3, EXOC7, GSDMD, ENSG00000271680, AC005696.1, PRRX2, ACTG1P21, SALL4P5, ENSG00000234323, KDM3B, TACC1, SYNE3-AS1, EMC1, PCNT, AC006205.1, UPK1A,
MGRN1, MUC4, IGHMBP2, STAT6, KDM6B, ACAP2, ZNF622, MFGE8, SYK, C1orf56, ENSG00000280429, MASP1, PLEK2, AL352955.1, RN7SKP143, FBRSL1, CPSF7, MED26, SNX33, RNU6-307P, C9orf40, FAM227A, RCCD1, ENSG00000275646, ENSG00000250929,
ZKSCAN8, SNORD36B, RFC1, AC233728.1, AL022724.2, APEH, ENSG00000253907, GBX1, ENSG00000222604, DOCK2, ATP6V1G1P4, IGHV3-49, ESYT3, AC078789.1, IGSF21, H3C1, ENSG00000242390, AL589765.5, UNK, TRBV11-1, POP5, BRAP, ENSG00000280004, LINC01210, RN7SKP116,
LINC00424, ZDHHC23, PROSER1, PCSK1N, DNAJC7, PHGDH, IL6ST-DT, PPY, FAM86HP, MRPL57P1, LINC03062, NMRAL2P, CIBAR1-DT, AC008443.3, AC025857.2, LOC100422418, RNU6-610P, AL139240.1, RBM38, SART3, TTLL11-IT1, ENSG00000264300, HDAC4, FTH1, DAPK1,
SPAG16, BBS9, ENSG00000249773, MIR3686, CAPN1, APP, TIMM8B, GPX1, ENSG00000259565, TOMM20, AC015722.2, SYT12, LOC101928557, BHLHE22-AS1, ARMC9, GSG1L, UACA, PAQR9-AS1, MAP4K2, ENSG00000280560, CENPV, LYPD1, ENSG00000231516, BRME1, RAB26,
ENSG00000235323, AP003066.1, LOC100421173, RRM2P2, ENSG00000268067, PHKG1P1, ENSG00000276771, MYSM1, ENSG00000269032, LOC105371200, RANBP17, VAPB, KRT2, PLSCR2, ENSG00000271129, PARD6B, RNU6-487P, RNU6-990P, TBK1, MIR125A, ZBED3-AS1, RNU6ATAC7P, RFC2, ENSG00000252192, SLC7A15P,
ENSG00000252190, S100A9, ESYT1, HOGA1, ENSG00000270762, LOC102467226, POLD3, ARID4A, INTS13, LINC00244, DDX20P1, ENSG00000217159, RAPGEF5, KCTD6, AC068205.2, NREPP1, TSHZ2, RNA5SP439, NENF, EPS8, NFASC, RNA5SP296, ZNF85, GRN, RRBP1,
AL359921.1, RPL10P3, CEP170, HERC1, AC044873.1, AP003392.4, PARP10, ENSG00000279781, ENSG00000275029, POTEA, ENSG00000261084, TMEM218, ENSG00000283431, ENSG00000237217, ENSG00000249744, TRNT1, ENSG00000230121, ENSG00000223539, ENSG00000219747, SERPINA12, PAGE5, AC022916.1, PYROXD2, TBCEL, AC104184.1,
ENSG00000257531, FGD3, AC002310.4, AL359551.1, LINC02593, CDC42EP4, ENSG00000240036, HDHD3, ACTL7A, LOC100420254, TBC1D2B, CRYGS, NRDE2, PRKCI, ZNF35, NAA40, PGM1, CCSAP, ENSG00000270708, TRANK1, UCK1, ADAMTS17, DSCR8, PSME4, KCNE1,
PSMG1, ENSG00000255397, SLC6A11, CXCL11, ENSG00000279199, AC092422.1, BRWD1, ENSG00000253330, RMC1, AC010451.1, AC008870.2, ANKRD10, CCDC106, INVS, IL20, ZNF20, ENSG00000232912, RN7SL45P, DHX40, DAO, ENSG00000265061, LOC100422398, DOCK8, HERC6, RPL23AP79,
ENSG00000226520, IGFBP1, RN7SL346P, CENPU, ZBTB20, ALOX5, ENSG00000271192, ENSG00000273782, KLHL40, ENSG00000250115, FAM167A, AC009159.1, C3orf38, UBE2D3P3, RPL13AP13, ARHGDIA, AC026950.2, AGGF1P9, NRXN2, FGFRL1, ENSG00000271758, PMS2, EIPR1, JPH4, AADACP1,
SDK1, ENSG00000234983, KDM2A, ARAP1, ENSG00000268080, RPL21P93, DNAJC24, ENSG00000224666, LCA5L, NIPA2P1, DDX59, DPY19L1, ENSG00000203441, SFRP1, ENSG00000271727, AC120036.4, RPL36P10, PRKCQ, SELENOTP2, DUSP11, SKAP2, KRTAP5-AS1, DDX42, BNIPL, SLC2A5,
GHRL, MORN1, EML2, SNAP23, VPS39, KRTAP2-1, TMEM132D-AS1, ABCB4, LINC02235, AKR1C1, ENSG00000255585, AC004948.1, AC092725.1, PATL1-DT, CRYBB2P1, ZBTB35, PFKFB3, AC132803.1, MTURN, GDNF, AC107294.3, TAOK3, GRIA2, LAMC3, ENSG00000257199,
KRT18P18, LOC101060021, UCA1, TSPOAP1, LPXN, ENSG00000280193, MIR4457, AP003025.1, WTAPP1, RRS1, OR1J4, DHX35, LOC102723413, ENSG00000278218, SOCS2-AS1, LY6G5B, TMEM232, AL662797.1, EXD3, RICTOR, CCDC61, ENSG00000197099, CREBBP, AL138916.2, LOC124903026,
TWIST1, ENSG00000278193, HS3ST4, NRBP2, ENSG00000240122, RNA5SP286, RGS22, BPIFA1, GS1-204I12.4, AC124798.1, PDCL, ENSG00000241529, TRGV8, HCG20, CDAN1, GPC5, MIR5680, PRRT1, ENSG00000261002, PITRM1, JAKMIP1, CYP4F12, TNS2-AS1, GTF2H3, FRRS1,
KDM8, LOC101929104, ENSG00000228262, ENSG00000279689, PPP1CA, ATP8A1, KRT18P41, RPL7L1P16, ENSG00000248846, AC025287.2, ATP5PD, OFD1P17, LRRC49, STAB2, LOC124900316, LOC100132659, RBM15B, ENSG00000254733, ALPK1, RPS26P27, ENSG00000241556, NLRP1, LINC02658, KIAA0040, E2F5,
ZNF124, AC008413.2, ENSG00000225638, ENSG00000279204, RPS2P24, DEUP1, LOC124901220, LOC124906712, ENSG00000203706, SPAG17, AC084398.2, ABHD17B, LOC102724220, EHBP1-AS1, NAV2, ITPKC, ENSG00000263781, FMO5, FEZF2, KLHL21, NSG1, SMCO1, RNU6-572P, TXNL4B, SETD3,
ZNF316, LOC100130861, ENSG00000273628, ENSG00000226435, PIGR, SCNN1D, FASTKD3, ENSG00000219294, AC007513.1, DPAGT1, AC025259.1, AC107909.1, SLC25A44, LOC100420707, NUP85, SIGLEC15, LOC105371757, PDE4B, AP001775.2, HCRT, YY1, MIR548AV, SPTSSA, POLA2, ENSG00000231234,
PRSS29P, STK38L, MIR511, ISY1, SRC, LINC02995, DLAT, CABYR, LOC100422641, TIMM17A, TBC1D21, RLIG1, ACSL3, ST3GAL6, KRT34, P3H2, AC098828.2, PFN2, PERM1, CRYBG2, PAX8-AS1, WNT5B, RBM17, ENSG00000255442, NAXE
